# GSK1014915A

Organism: Homo sapiens
Source: Probes & Drugs

Targets (17):
- AKT1 (AKT serine/threonine kinase 1): inhibitor; biochemical pActivity 5.69
- AKT2 (AKT serine/threonine kinase 2): inhibitor; biochemical pActivity 5.92
- CDK6 (cyclin dependent kinase 6): inhibitor; biochemical pActivity 5.77
- FLT3 (fms related receptor tyrosine kinase 3): inhibitor; biochemical pActivity 5.95
- GRK2 (G protein-coupled receptor kinase 2): inhibitor; biochemical pActivity 5.89
- HSP90B1 (heat shock protein 90 beta family member 1): inhibitor; biochemical pActivity 6.13
- IARS1 (isoleucyl-tRNA synthetase 1): inhibitor; biochemical pActivity 5.83
- MAP2K1 (mitogen-activated protein kinase kinase 1): inhibitor; biochemical pActivity 5.84
- MAP2K2 (mitogen-activated protein kinase kinase 2): inhibitor; biochemical pActivity 5.95
- MAPK14 (mitogen-activated protein kinase 14): inhibitor; biochemical pActivity 6.04
- MAPKAPK2 (MAPK activated protein kinase 2): inhibitor; biochemical pActivity 5.81
- MDN1 (midasin AAA ATPase 1): inhibitor; biochemical pActivity 6.81
- NNT (nicotinamide nucleotide transhydrogenase): inhibitor; biochemical pActivity 5.65
- NQO1 (NAD(P)H quinone dehydrogenase 1): inhibitor; biochemical pActivity 5.96
- PYGL (glycogen phosphorylase L): inhibitor; biochemical pActivity 5.64
- RIOK2 (RIO kinase 2): inhibitor; biochemical pActivity 5.73
- VDAC3 (voltage dependent anion channel 3): inhibitor; biochemical pActivity 5.87
